SLC39A5 (Homo sapiens): relations recorded in curated interaction databases

SLC39A5 interacts with ABHD14A (IntAct/BioGRID) [PMID 28514442, 33961781]; ACP2 (IntAct/BioGRID) [PMID 28514442]; ARL10 (IntAct/BioGRID) [PMID 28514442]; AXDND1 (BioGRID) [PMID 33961781]; C1GALT1C1 (IntAct/BioGRID) [PMID 28514442, 33961781]; C3orf33 (IntAct/BioGRID) [PMID 28514442, 33961781]; CDON (IntAct/BioGRID) [PMID 28514442, 33961781]; CHPT1 (IntAct/BioGRID) [PMID 28514442, 33961781]; CHSY1 (BioGRID) [PMID 33961781]; CYSTM1 (IntAct/BioGRID) [PMID 28514442, 33961781]; EFNB1 (IntAct/BioGRID) [PMID 28514442, 33961781]; ERMP1 (IntAct/BioGRID) [PMID 28514442, 33961781]; EXT1 (IntAct/BioGRID) [PMID 28514442, 33961781]; EXTL2 (IntAct/BioGRID) [PMID 28514442, 33961781]; EXTL3 (IntAct/BioGRID) [PMID 28514442]; FAM171A2 (IntAct/BioGRID) [PMID 28514442, 33961781]; FGFR4 (IntAct/BioGRID) [PMID 28514442, 33961781]; GOLPH3 (IntAct/BioGRID) [PMID 28514442, 33961781]; GOLPH3L (IntAct/BioGRID) [PMID 28514442, 33961781]; GP1BB (IntAct/BioGRID) [PMID 28514442, 33961781]; GPR89A (IntAct/BioGRID) [PMID 28514442, 33961781]; GPR89B (BioGRID) [PMID 28514442, 33961781]; HLA-A (IntAct/BioGRID) [PMID 28514442]; HYAL2 (IntAct/BioGRID) [PMID 28514442, 33961781]; LRFN1 (IntAct/BioGRID) [PMID 28514442, 33961781].
SLC39A5 interacts with LRFN3 (IntAct/BioGRID) [PMID 28514442]; LRP10 (IntAct/BioGRID) [PMID 28514442, 33961781]; METTL9 (IntAct/BioGRID) [PMID 28514442, 33961781]; MIA2 (IntAct/BioGRID) [PMID 28514442, 33961781]; MIA3 (IntAct/BioGRID) [PMID 28514442, 33961781]; MRS2 (IntAct/BioGRID) [PMID 28514442, 33961781]; NAT14 (IntAct/BioGRID) [PMID 28514442, 33961781]; PGAP4 (IntAct/BioGRID) [PMID 28514442, 33961781]; PIP4P2 (IntAct/BioGRID) [PMID 28514442, 33961781]; PTPN2 (IntAct/BioGRID) [PMID 28514442, 33961781]; PTPRS (IntAct/BioGRID) [PMID 28514442, 33961781]; RYK (IntAct/BioGRID) [PMID 28514442, 33961781]; SCARF2 (IntAct/BioGRID) [PMID 28514442, 33961781]; SLC22A18 (IntAct/BioGRID) [PMID 28514442]; SLC25A51 (IntAct/BioGRID) [PMID 28514442, 33961781]; SLC35B2 (IntAct/BioGRID) [PMID 28514442, 33961781]; SLC39A10 (IntAct/BioGRID) [PMID 28514442, 33961781]; SLC39A6 (IntAct/BioGRID) [PMID 28514442, 33961781]; TMEM223 (IntAct/BioGRID) [PMID 28514442, 33961781]; TNFSF9 (IntAct/BioGRID) [PMID 28514442, 33961781]; ULBP1 (IntAct/BioGRID) [PMID 28514442]; ULBP2 (IntAct/BioGRID) [PMID 28514442]; ULBP3 (IntAct/BioGRID) [PMID 28514442, 33961781].